Organism: Saccharomyces cerevisiae S288C
Source: Saccharomyces Genome Database phenotype annotations (part 1 of 11)

Genes whose perturbation gives this phenotype (2357):
- RPG1 (translation initiation factor eIF3 core subunit a): overexpression, systematic mutation set PMID:16455487
- NPA3: overexpression, classical genetics, drastic growth inhibition PMID:23324351; reduction of function, classical genetics, reduced growth relative to wt, that can be suppressed by overexpression of TIF11, translation initia PMID:38431777; reduction of function, classical genetics, slow growth relative to wt; indicates that the GTP-binding motif is essential for activity and proli PMID:20855544; 1 more
- UPC2: overexpression, systematic mutation set PMID:16455487
- NGL3: null, systematic mutation set, nitrogen limitation, gene critical for growth in nitrogen-limited medium PMID:40205732; null, systematic mutation set, sulfur limitation, gene critical for growth in sulfur-limited medium PMID:40205732
- THS1: reduction of function, classical genetics PMID:25416776
- YCR001W (uncharacterized protein): null, systematic mutation set, nitrogen limitation, gene critical for growth in nitrogen-limited medium PMID:40205732; null, systematic mutation set, sulfur limitation, gene critical for growth in sulfur-limited medium PMID:40205732
- MTC2: null, systematic mutation set, sulfur limitation, gene critical for growth in sulfur-limited medium PMID:40205732
- YNL170W: null, systematic mutation set, lignocellulosic wheat straw hydrolysate (WSH) PMID:25287021; null, systematic mutation set, nitrogen limitation, gene critical for growth in nitrogen-limited medium PMID:40205732; null, systematic mutation set, sulfur limitation, gene critical for growth in sulfur-limited medium PMID:40205732
- SAM35: repressible, classical genetics, shift to galactose-free medium, gene under control of GAL10 promoter PMID:15205677; null, systematic mutation set, anaerobic conditions (YPD plus ergosterol and Tween-80 in th, heterozygous null mutants were sporulated, dissected, and incubated anaerobically to test growth of  PMID:16630279
- YDR222W: null, systematic mutation set, nitrogen limitation, gene critical for growth in nitrogen-limited medium PMID:40205732
- STB3: overexpression, systematic mutation set PMID:16455487
- UBP15: overexpression, classical genetics PMID:30207830; null, systematic mutation set, nitrogen limitation, gene critical for growth in nitrogen-limited medium PMID:40205732
- BUD31 (U2 snRNP complex subunit BUD31): null, classical genetics PMID:15303280
- YGR064W: overexpression, systematic mutation set PMID:16455487
- SML1: null, systematic mutation set, nitrogen limitation, gene critical for growth in nitrogen-limited medium PMID:40205732; null, systematic mutation set, sulfur limitation, gene critical for growth in sulfur-limited medium PMID:40205732
- YML018C: null, systematic mutation set, nitrogen limitation, gene critical for growth in nitrogen-limited medium PMID:40205732
- PUT3: overexpression, systematic mutation set PMID:16455487
- RPN9: null, classical genetics PMID:9584156
- VIR1: overexpression, systematic mutation set PMID:16455487
- STE11: null, systematic mutation set, sulfur limitation, gene critical for growth in sulfur-limited medium PMID:40205732
- HTL1: null, systematic mutation set, lignocellulosic wheat straw hydrolysate (WSH) PMID:25287021
- YGL185C: null, systematic mutation set, sulfur limitation, gene critical for growth in sulfur-limited medium PMID:40205732
- SNC1: overexpression, systematic mutation set PMID:16455487
- RPS6A (40S ribosomal protein eS6 RPS6A): null, classical genetics, slow growth at 25 deg C PMID:31062022; null, systematic mutation set, nitrogen limitation, gene critical for growth in nitrogen-limited medium PMID:40205732
- VPS61: null, systematic mutation set, lignocellulosic wheat straw hydrolysate (WSH) PMID:25287021
- RIM4 (Rim4p): overexpression, systematic mutation set PMID:16455487
- CAF4: overexpression, systematic mutation set PMID:16455487
- YDR169C-A: null, systematic mutation set, nitrogen limitation, gene critical for growth in nitrogen-limited medium PMID:40205732; null, systematic mutation set, sulfur limitation, gene critical for growth in sulfur-limited medium PMID:40205732
- INP1: null, systematic mutation set, nitrogen limitation, gene critical for growth in nitrogen-limited medium PMID:40205732; null, systematic mutation set, sulfur limitation, gene critical for growth in sulfur-limited medium PMID:40205732
- HOL1: overexpression, systematic mutation set PMID:16455487
- YDL041W: overexpression, systematic mutation set PMID:16455487; null, systematic mutation set, nitrogen limitation, gene critical for growth in nitrogen-limited medium PMID:40205732; null, systematic mutation set, sulfur limitation, gene critical for growth in sulfur-limited medium PMID:40205732
- SHC1: overexpression, systematic mutation set PMID:16455487
- BBC1: null, systematic mutation set, nitrogen limitation, gene critical for growth in nitrogen-limited medium PMID:40205732
- HOG1: null, systematic mutation set, nitrogen limitation, gene critical for growth in nitrogen-limited medium PMID:40205732
- YGL140C: null, systematic mutation set, nitrogen limitation, gene critical for growth in nitrogen-limited medium PMID:40205732
- EMP46: null, systematic mutation set, nitrogen limitation, gene critical for growth in nitrogen-limited medium PMID:40205732
- IRA2: null, classical genetics, slow growth PMID:33901283
- YLR152C: overexpression, systematic mutation set PMID:16455487
- SSP2: null, systematic mutation set, nitrogen limitation, gene critical for growth in nitrogen-limited medium PMID:40205732
- YHM2: overexpression, systematic mutation set PMID:16455487; null, systematic mutation set, nitrogen limitation, gene critical for growth in nitrogen-limited medium PMID:40205732
- SYM1: null, systematic mutation set, sulfur limitation, gene critical for growth in sulfur-limited medium PMID:40205732
- RRN6: overexpression, systematic mutation set PMID:16455487
- NDC80 (kinetochore-associated Ndc80 complex subunit NDC80): overexpression, systematic mutation set PMID:16455487; reduction of function, classical genetics, mutation isolated as an intragenic suppressor of ndc80-121 PMID:25230952
- COX6: null, systematic mutation set, lignocellulosic wheat straw hydrolysate (WSH) PMID:25287021
- ADY3: overexpression, systematic mutation set PMID:16455487
- INO2 (Ino2p): null, systematic mutation set, nitrogen limitation, gene critical for growth in nitrogen-limited medium PMID:40205732
- YMR075C-A: null, systematic mutation set, sulfur limitation, gene critical for growth in sulfur-limited medium PMID:40205732
- ROD1: null, systematic mutation set, nitrogen limitation, gene critical for growth in nitrogen-limited medium PMID:40205732; null, systematic mutation set, sulfur limitation, gene critical for growth in sulfur-limited medium PMID:40205732
- HSF1: reduction of function, classical genetics PMID:23447536
- ACP1: null, systematic mutation set, anaerobic conditions (YPD plus ergosterol and Tween-80 in th, heterozygous null mutants were sporulated, dissected, and incubated anaerobically to test growth of  PMID:16630279
- BER1: null, systematic mutation set, sulfur limitation, gene critical for growth in sulfur-limited medium PMID:40205732
- ERG28: reduction of function, classical genetics, reduction in growth and decrease in the number of viable cells in the mutant PMID:29319811
- RPL27A: null, systematic mutation set, lignocellulosic wheat straw hydrolysate (WSH) PMID:25287021
- LPL1: null, systematic mutation set, sulfur limitation, gene critical for growth in sulfur-limited medium PMID:40205732
- YNR005C: null, systematic mutation set, lignocellulosic wheat straw hydrolysate (WSH) PMID:25287021
- MSA1 (Msa1p): overexpression, systematic mutation set PMID:16455487; null, systematic mutation set, sulfur limitation, gene critical for growth in sulfur-limited medium PMID:40205732
- RPS29A: null, systematic mutation set, sulfur limitation, gene critical for growth in sulfur-limited medium PMID:40205732
- FTR1: null, homozygous diploid, systematic mutation set, low iron level in media PMID:14594803
- THP1: null, classical genetics PMID:10514570; null, systematic mutation set, lignocellulosic wheat straw hydrolysate (WSH) PMID:25287021
- RRT13: null, systematic mutation set, sulfur limitation, gene critical for growth in sulfur-limited medium PMID:40205732
- IRC16: null, systematic mutation set, sulfur limitation, gene critical for growth in sulfur-limited medium PMID:40205732
- WSC2: overexpression, systematic mutation set PMID:16455487
- VPS15: overexpression, systematic mutation set PMID:16455487
- CIP1 (Cip1p): overexpression, classical genetics PMID:28676626
- TOM1: null, systematic mutation set, lignocellulosic wheat straw hydrolysate (WSH) PMID:25287021
- BCS1: overexpression, systematic mutation set PMID:16455487; reduction of function, classical genetics, galactose PMID:28888990
- ULP2: null, classical genetics, mutant has transient growth defect that disappears by 250 generations PMID:30575729
- YDR048C: null, systematic mutation set, lignocellulosic wheat straw hydrolysate (WSH) PMID:25287021
- MIY2: null, systematic mutation set, nitrogen limitation, gene critical for growth in nitrogen-limited medium PMID:40205732
- RPC10: null, heterozygous diploid PMID:10531351
- ILV6: null, systematic mutation set, nitrogen limitation, gene critical for growth in nitrogen-limited medium PMID:40205732
- SBH1: null, systematic mutation set, sulfur limitation, gene critical for growth in sulfur-limited medium PMID:40205732
- YMR320W: null, systematic mutation set, sulfur limitation, gene critical for growth in sulfur-limited medium PMID:40205732
- LRP1: null, systematic mutation set, nitrogen limitation, gene critical for growth in nitrogen-limited medium PMID:40205732
- AUS1: null, systematic mutation set, nitrogen limitation, gene critical for growth in nitrogen-limited medium PMID:40205732
- ARN1 (siderophore transporter): overexpression, systematic mutation set PMID:16455487
- YGL159W: null, systematic mutation set, nitrogen limitation, gene critical for growth in nitrogen-limited medium PMID:40205732
- SPC2: null, systematic mutation set, nitrogen limitation, gene critical for growth in nitrogen-limited medium PMID:40205732
- EHT1: overexpression, systematic mutation set PMID:16455487
- RPO21: conditional, classical genetics, elevated temperature (39°C) PMID:3299061; reduction of function, classical genetics PMID:1508210; repressible, classical genetics PMID:8849884; 3 more
- YOR365C: null, systematic mutation set, sulfur limitation, gene critical for growth in sulfur-limited medium PMID:40205732
- GEA2: overexpression, systematic mutation set PMID:16455487
- YHR095W: null, systematic mutation set, sulfur limitation, gene critical for growth in sulfur-limited medium PMID:40205732
- CSS3: null, systematic mutation set, sulfur limitation, gene critical for growth in sulfur-limited medium PMID:40205732
- RPL32: null, systematic mutation set, anaerobic conditions (YPD plus ergosterol and Tween-80 in th, heterozygous null mutants were sporulated, dissected, and incubated anaerobically to test growth of  PMID:16630279
- YDR182W-A: null, systematic mutation set, nitrogen limitation, gene critical for growth in nitrogen-limited medium PMID:40205732; null, systematic mutation set, sulfur limitation, gene critical for growth in sulfur-limited medium PMID:40205732
- TRM1: overexpression, systematic mutation set PMID:16455487; null, systematic mutation set, lignocellulosic wheat straw hydrolysate (WSH) PMID:25287021
- DAL5: overexpression, systematic mutation set PMID:16455487
- UBP14: overexpression, classical genetics PMID:30207830
- STT4: overexpression, classical genetics PMID:9346907; overexpression, systematic mutation set PMID:16455487
- FMP23: overexpression, systematic mutation set PMID:16455487
- IRE1: null, systematic mutation set, sulfur limitation, gene critical for growth in sulfur-limited medium PMID:40205732
- SUT125: null, classical genetics, YPD PMID:33493158
- NVJ3: overexpression, systematic mutation set PMID:16455487
- SPS19: null, systematic mutation set, nitrogen limitation, gene critical for growth in nitrogen-limited medium PMID:40205732; null, systematic mutation set, sulfur limitation, gene critical for growth in sulfur-limited medium PMID:40205732
- CMR1 (Cmr1p): null, systematic mutation set, lignocellulosic wheat straw hydrolysate (WSH) PMID:25287021
- ROF1: overexpression, systematic mutation set PMID:16455487
- HEF3: overexpression, classical genetics, reduction in growth under non-stressed conditions PMID:33260587
- AFT1 (DNA-binding transcription factor AFT1): null, homozygous diploid, systematic mutation set, low iron level in media PMID:14594803; activation, classical genetics, iron-replete conditions (>= 50 uM) PMID:23045394; null, systematic mutation set, lignocellulosic wheat straw hydrolysate (WSH) PMID:25287021
- YPL038W-A: null, systematic mutation set, nitrogen limitation, gene critical for growth in nitrogen-limited medium PMID:40205732
- INM1: null, systematic mutation set, nitrogen limitation, gene critical for growth in nitrogen-limited medium PMID:40205732; null, systematic mutation set, sulfur limitation, gene critical for growth in sulfur-limited medium PMID:40205732
- PDR12: overexpression, systematic mutation set PMID:16455487
- DRE2: reduction of function, classical genetics, very slow growth rate PMID:18625724
- YIA6: overexpression, systematic mutation set PMID:16455487
- CHO2 (phosphatidylethanolamine N-methyltransferase): null, systematic mutation set, lignocellulosic wheat straw hydrolysate (WSH) PMID:25287021
- OAC1: overexpression, systematic mutation set PMID:16455487; null, systematic mutation set, nitrogen limitation, gene critical for growth in nitrogen-limited medium PMID:40205732; null, systematic mutation set, sulfur limitation, gene critical for growth in sulfur-limited medium PMID:40205732
- IES2: null, classical genetics, slower growth on all tested media; glycerol rich, glucose rich, glucose minimal PMID:10029995; null, large-scale survey, slow growth at 16, 28 and 36 deg C PMID:10407277; null, systematic mutation set, nitrogen limitation, gene critical for growth in nitrogen-limited medium PMID:40205732; 1 more
- MET4: overexpression, systematic mutation set PMID:16455487; null, systematic mutation set, anaerobic conditions (YPD plus ergosterol and Tween-80 in th, heterozygous null mutants were sporulated, dissected, and incubated anaerobically to test growth of  PMID:16630279; null, classical genetics, similar phenotype observed in a W303 background; Increasing intracellular levels of S-adenosylmethio PMID:21900497; 2 more
- RBD2: overexpression, systematic mutation set PMID:16455487
- HPF1: null, systematic mutation set, nitrogen limitation, gene critical for growth in nitrogen-limited medium PMID:40205732
- RFX1: overexpression, systematic mutation set PMID:16455487
- YKL107W: overexpression, systematic mutation set PMID:16455487; null, systematic mutation set, sulfur limitation, gene critical for growth in sulfur-limited medium PMID:40205732
- RRN3: reduction of function, classical genetics, phenotype enhanced in presence of rapamycin, and in presence of cycloheximide PMID:21940764
- URA1 (dihydroorotate dehydrogenase): null, systematic mutation set, nitrogen limitation, gene critical for growth in nitrogen-limited medium PMID:40205732
- ERP5: null, systematic mutation set, sulfur limitation, gene critical for growth in sulfur-limited medium PMID:40205732
- SDH4: null, classical genetics PMID:17636259; null, systematic mutation set, nitrogen limitation, gene critical for growth in nitrogen-limited medium PMID:40205732
- PSY1 (Dubious open reading frame; unlikely to encode a functional protein, based on available experimental and comparative sequence data; not conserved in closely related Saccharomyces species; 69% of ORF overlaps the uncharacterized ORF YKL075C): null, systematic mutation set, nitrogen limitation, gene critical for growth in nitrogen-limited medium PMID:40205732; null, systematic mutation set, sulfur limitation, gene critical for growth in sulfur-limited medium PMID:40205732
- BCH1: null, systematic mutation set, nitrogen limitation, gene critical for growth in nitrogen-limited medium PMID:40205732
- IRA1: null, classical genetics, slow growth PMID:33901283
- POM152 (Pom152p): overexpression, classical genetics PMID:8138573; null, classical genetics PMID:16682526
- SEC26: overexpression, systematic mutation set PMID:16455487
- HCH1: overexpression, systematic mutation set, class 3 gene, negatively impacts growth for strains with 16 chromosomes but not those containing two PMID:39043187
- FOL3: null, systematic mutation set, anaerobic conditions (YPD plus ergosterol and Tween-80 in th, heterozygous null mutants were sporulated, dissected, and incubated anaerobically to test growth of  PMID:16630279
- NPL3: overexpression, systematic mutation set PMID:16455487; null, systematic mutation set, lignocellulosic wheat straw hydrolysate (WSH) PMID:25287021
- AKR1: overexpression, systematic mutation set PMID:16455487
- SSE1 (adenyl-nucleotide exchange factor SSE1): null, classical genetics PMID:22908312
- CCW12: null, classical genetics PMID:10322008
- SFH5: overexpression, systematic mutation set PMID:16455487; null, systematic mutation set, nitrogen limitation, gene critical for growth in nitrogen-limited medium PMID:40205732
- SYS1: null, systematic mutation set, lignocellulosic wheat straw hydrolysate (WSH) PMID:25287021
- TOM7: overexpression, systematic mutation set PMID:16455487
- ALD4: null, systematic mutation set, sulfur limitation, gene critical for growth in sulfur-limited medium PMID:40205732
- BUD27: overexpression, systematic mutation set PMID:16455487; null, systematic mutation set, lignocellulosic wheat straw hydrolysate (WSH) PMID:25287021
- SIC1: null, systematic mutation set, nitrogen limitation, gene critical for growth in nitrogen-limited medium PMID:40205732; null, systematic mutation set, sulfur limitation, gene critical for growth in sulfur-limited medium PMID:40205732
- THI2 (Thi2p): null, systematic mutation set, lignocellulosic wheat straw hydrolysate (WSH) PMID:25287021
- RPS16A: null, systematic mutation set, lignocellulosic wheat straw hydrolysate (WSH) PMID:25287021
- ALF1: null, systematic mutation set, lignocellulosic wheat straw hydrolysate (WSH) PMID:25287021; null, systematic mutation set, nitrogen limitation, gene critical for growth in nitrogen-limited medium PMID:40205732; null, systematic mutation set, sulfur limitation, gene critical for growth in sulfur-limited medium PMID:40205732
- UBP16 (putative ubiquitin-specific protease UBP16): null, systematic mutation set, nitrogen limitation, gene critical for growth in nitrogen-limited medium PMID:40205732
- NHX1: overexpression, systematic mutation set PMID:16455487
- SNF8: null, systematic mutation set, lignocellulosic wheat straw hydrolysate (WSH) PMID:25287021
- GLK1 (glucokinase): null, systematic mutation set, nitrogen limitation, gene critical for growth in nitrogen-limited medium PMID:40205732; null, systematic mutation set, sulfur limitation, gene critical for growth in sulfur-limited medium PMID:40205732
- GRX5: null, classical genetics, minimal medium PMID:11950925
- MRX19: overexpression, systematic mutation set PMID:16455487
- UNG1: null, systematic mutation set, nitrogen limitation, gene critical for growth in nitrogen-limited medium PMID:40205732; null, systematic mutation set, sulfur limitation, gene critical for growth in sulfur-limited medium PMID:40205732
- YJL068C (S-formylglutathione hydrolase): null, systematic mutation set, sulfur limitation, gene critical for growth in sulfur-limited medium PMID:40205732
- RDN18-2: reduction of function, classical genetics PMID:18708582
- GLE1: overexpression, systematic mutation set PMID:16455487
- FRE8: overexpression, systematic mutation set PMID:16455487; null, systematic mutation set, lignocellulosic wheat straw hydrolysate (WSH) PMID:25287021
- KES1: null, classical genetics, YEPD PMID:8017104; overexpression, systematic mutation set PMID:16455487
- PUN1 (Pun1p): overexpression, systematic mutation set PMID:16455487; null, homozygous diploid PMID:20228058
- SMY1: null, systematic mutation set, sulfur limitation, gene critical for growth in sulfur-limited medium PMID:40205732
- SRB2: null, classical genetics, permissive temperature (30°C) PMID:16964259
- SKI6: reduction of function, classical genetics PMID:39009343
- RNA14: conditional, classical genetics PMID:19324962
- YPT35: null, systematic mutation set, nitrogen limitation, gene critical for growth in nitrogen-limited medium PMID:40205732
- BRO1: null, systematic mutation set, lignocellulosic wheat straw hydrolysate (WSH) PMID:25287021
- PDE2: overexpression, systematic mutation set PMID:16455487; null, systematic mutation set, sulfur limitation, gene critical for growth in sulfur-limited medium PMID:40205732
- SGO1: null, classical genetics, slow growth relative to wt PMID:23785440
- YPR053C: null, systematic mutation set, nitrogen limitation, gene critical for growth in nitrogen-limited medium PMID:40205732
- HIS3: null, systematic mutation set, nitrogen limitation, gene critical for growth in nitrogen-limited medium PMID:40205732
- HFA1: null, systematic mutation set, sulfur limitation, gene critical for growth in sulfur-limited medium PMID:40205732
- RVB1: overexpression, systematic mutation set PMID:16455487
- AUA1: null, systematic mutation set, nitrogen limitation, gene critical for growth in nitrogen-limited medium PMID:40205732
- SIZ1: null, systematic mutation set, nitrogen limitation, gene critical for growth in nitrogen-limited medium PMID:40205732
- LRG1 (GTPase-activating protein LRG1): overexpression, classical genetics, elevated temperature (39°C), severe growth inhibition, counteracted by osmotic stabilization (1M sorbitol) PMID:11713681
- VCX1: null, systematic mutation set, sulfur limitation, gene critical for growth in sulfur-limited medium PMID:40205732
- YBL044W: null, systematic mutation set, nitrogen limitation, gene critical for growth in nitrogen-limited medium PMID:40205732
- YNL266W: null, systematic mutation set, nitrogen limitation, gene critical for growth in nitrogen-limited medium PMID:40205732; null, systematic mutation set, sulfur limitation, gene critical for growth in sulfur-limited medium PMID:40205732
- CWH43: null, systematic mutation set, nitrogen limitation, gene critical for growth in nitrogen-limited medium PMID:40205732; null, systematic mutation set, sulfur limitation, gene critical for growth in sulfur-limited medium PMID:40205732
- TRM2: null, systematic mutation set, nitrogen limitation, gene critical for growth in nitrogen-limited medium PMID:40205732
- MTF2: null, systematic mutation set, nitrogen limitation, gene critical for growth in nitrogen-limited medium PMID:40205732
- CSM4: misexpression, classical genetics, ectopic expression results in a slow growth defect PMID:32967926
- IQG1: overexpression, systematic mutation set PMID:16455487; null, classical genetics, permissive temperature (30°C) PMID:22328503; unspecified, classical genetics, slow growth with smaller colonies formed PMID:26085509
- VPH2: null, homozygous diploid, systematic mutation set, low iron level in media PMID:14594803
- YMR099C: null, systematic mutation set, nitrogen limitation, gene critical for growth in nitrogen-limited medium PMID:40205732; null, systematic mutation set, sulfur limitation, gene critical for growth in sulfur-limited medium PMID:40205732
- YBP2 (Ybp2p): null, systematic mutation set, nitrogen limitation, gene critical for growth in nitrogen-limited medium PMID:40205732; null, systematic mutation set, sulfur limitation, gene critical for growth in sulfur-limited medium PMID:40205732
- VOA1: overexpression, systematic mutation set PMID:16455487
- GCD11: reduction of function, classical genetics PMID:23063529; reduction of function, classical genetics, SD minimal medium containing essential amino acid supplement PMID:30517694
- YHR022C: null, systematic mutation set, nitrogen limitation, gene critical for growth in nitrogen-limited medium PMID:40205732; null, systematic mutation set, sulfur limitation, gene critical for growth in sulfur-limited medium PMID:40205732
- RGM1: overexpression, classical genetics PMID:1923755; overexpression, systematic mutation set PMID:16455487; null, systematic mutation set, sulfur limitation, gene critical for growth in sulfur-limited medium PMID:40205732
- YJL070C (metallo-dependent hydrolase superfamily protein): overexpression, systematic mutation set PMID:16455487
- SHB17: null, systematic mutation set, nitrogen limitation, gene critical for growth in nitrogen-limited medium PMID:40205732; null, systematic mutation set, sulfur limitation, gene critical for growth in sulfur-limited medium PMID:40205732
- EOS1: null, classical genetics PMID:10649453
- YML100W-A (uncharacterized protein): null, systematic mutation set, nitrogen limitation, gene critical for growth in nitrogen-limited medium PMID:40205732
- CNN1: null, systematic mutation set, nitrogen limitation, gene critical for growth in nitrogen-limited medium PMID:40205732
- PCI8: overexpression, systematic mutation set PMID:16455487
- YKR075C: overexpression, systematic mutation set PMID:16455487
- COX19: null, systematic mutation set, nitrogen limitation, gene critical for growth in nitrogen-limited medium PMID:40205732
- RAD52: overexpression, systematic mutation set PMID:16455487; null, systematic mutation set, nitrogen limitation, gene critical for growth in nitrogen-limited medium PMID:40205732; null, systematic mutation set, sulfur limitation, gene critical for growth in sulfur-limited medium PMID:40205732
- RAT1: overexpression, systematic mutation set PMID:16455487
- RTK1: overexpression, systematic mutation set PMID:16455487
- NDD1: overexpression, systematic mutation set PMID:16455487
- KIN3: overexpression, systematic mutation set PMID:16455487
- MIX17: null, systematic mutation set, nitrogen limitation, gene critical for growth in nitrogen-limited medium PMID:40205732; null, systematic mutation set, sulfur limitation, gene critical for growth in sulfur-limited medium PMID:40205732
- VPS36: overexpression, systematic mutation set PMID:16455487; null, systematic mutation set, lignocellulosic wheat straw hydrolysate (WSH) PMID:25287021
- YPT11: overexpression, classical genetics PMID:12391144; overexpression, systematic mutation set PMID:16455487; null, systematic mutation set, sulfur limitation, gene critical for growth in sulfur-limited medium PMID:40205732
- PWP1: overexpression, systematic mutation set PMID:16455487
- JAC1: reduction of function, classical genetics PMID:22306468
- KXD1: null, systematic mutation set, nitrogen limitation, gene critical for growth in nitrogen-limited medium PMID:40205732
- BRN1: overexpression, systematic mutation set PMID:16455487
- FPR3: null, systematic mutation set, sulfur limitation, gene critical for growth in sulfur-limited medium PMID:40205732
- RPS16B: null, systematic mutation set, lignocellulosic wheat straw hydrolysate (WSH) PMID:25287021
- STO1: null, systematic mutation set, lignocellulosic wheat straw hydrolysate (WSH) PMID:25287021
- YGL042C: null, systematic mutation set, nitrogen limitation, gene critical for growth in nitrogen-limited medium PMID:40205732
- SCD6: overexpression, systematic mutation set PMID:16455487; overexpression, classical genetics PMID:20832728; null, systematic mutation set, sulfur limitation, gene critical for growth in sulfur-limited medium PMID:40205732
- RAD5: overexpression, classical genetics PMID:31350889
- HOS2: null, systematic mutation set, sulfur limitation, gene critical for growth in sulfur-limited medium PMID:40205732
- YKU80: null, systematic mutation set, nitrogen limitation, gene critical for growth in nitrogen-limited medium PMID:40205732; null, systematic mutation set, sulfur limitation, gene critical for growth in sulfur-limited medium PMID:40205732
- PIL1: null, systematic mutation set, lignocellulosic wheat straw hydrolysate (WSH) PMID:25287021
- BMT2: null, systematic mutation set, nitrogen limitation, gene critical for growth in nitrogen-limited medium PMID:40205732
- MNN4: null, systematic mutation set, nitrogen limitation, gene critical for growth in nitrogen-limited medium PMID:40205732; null, systematic mutation set, sulfur limitation, gene critical for growth in sulfur-limited medium PMID:40205732
- BRR6: conditional, large-scale survey, permissive temperature (25°C), slow growth, and no growth at elevated temperatures PMID:18439903; conditional, classical genetics, reduced temperature (23°C) PMID:26432634; conditional, classical genetics, permissive temperature (23°C), reduced growth compared to wt at 23, 26 and 30 deg C PMID:34549174; 2 more
- VPS33: null, systematic mutation set, nitrogen limitation, gene critical for growth in nitrogen-limited medium PMID:40205732
- BUD4: null, systematic mutation set, nitrogen limitation, gene critical for growth in nitrogen-limited medium PMID:40205732; null, systematic mutation set, sulfur limitation, gene critical for growth in sulfur-limited medium PMID:40205732
- GMH1: overexpression, systematic mutation set PMID:16455487; null, systematic mutation set, nitrogen limitation, gene critical for growth in nitrogen-limited medium PMID:40205732
- URM1: null, classical genetics, growth slightly retarded at 23 deg C and 30 deg C PMID:10713047
- AMN1: null, classical genetics PMID:7483850; null, classical genetics, slow growth PMID:10454593; overexpression, classical genetics PMID:17172870
- SPR1: null, systematic mutation set, nitrogen limitation, gene critical for growth in nitrogen-limited medium PMID:40205732
- YOX1: overexpression, classical genetics PMID:12464633; overexpression, systematic mutation set PMID:16455487
- CLN1 (cyclin CLN1): null, systematic mutation set, nitrogen limitation, gene critical for growth in nitrogen-limited medium PMID:40205732; null, systematic mutation set, sulfur limitation, gene critical for growth in sulfur-limited medium PMID:40205732

Phenotype: vegetative growth: decreased
Growth under standard culture conditions (liquid or solid media).
Child terms with annotated genes: vegetative growth: decreased (glucose) (1); vegetative growth: decreased (5-hydroxymethylfurfural | acetic acid | furfural) (214); vegetative growth: decreased (phenylalanine) (1); vegetative growth: decreased (D-glucose) (1); vegetative growth: decreased (paraquat) (1); vegetative growth: decreased (iron(2+) sulfate) (1); vegetative growth: decreased (tyrosine) (1); vegetative growth: decreased (sirolimus) (2); vegetative growth: decreased (sodium chloride) (2); vegetative growth: decreased (D-serine) (1); vegetative growth: decreased (lithium chloride) (1); vegetative growth: decreased (6-azauracil) (1); vegetative growth: decreased (cadmium(2+)) (1); vegetative growth: decreased (thiamine(1+)) (1); vegetative growth: decreased (zinc dichloride) (2); vegetative growth: decreased (oleate) (1)
